histone H3 methyltransferase activity
Canis lupus familiaris, Gene Ontology annotations

Catalysis of the reaction: S-adenosyl-L-methionine + a histone H3 = S-adenosyl-L-homocysteine + a methylated histone H3. Histone methylation generally occurs on either an arginine or a lysine residue.

Identifier: GO:0140938
Synonyms: histone H3 methylase activity
Parent terms: is a histone methyltransferase activity
Child terms with annotated genes: histone H3K79 methyltransferase activity (1); histone H3R17 methyltransferase activity (1); histone H3K4 methyltransferase activity (17); histone H3K9 methyltransferase activity (11); histone H3K36 methyltransferase activity (13); histone H3K27 methyltransferase activity (5); histone H3R2 methyltransferase activity (3); histone H3K56 methyltransferase activity (1)
Aspect: molecular function
Evidence codes: IBA biological aspect of ancestor; IEA electronic annotation

Genes annotated directly (1):
- SETD7 (SET domain containing 7, histone lysine methyltransferase): enables, IBA; IEA

Genes annotated directly: enables, IEA (6):
ASH1L, DOT1L, EHMT1, EHMT2, KDM6B, SETMAR

Further genes annotated to more specific terms (34):
- SUV39H2 (SUV39H2 histone lysine methyltransferase)
- SETDB2 (SET domain bifurcated histone lysine methyltransferase 2)
- JARID2 (jumonji and AT-rich interaction domain containing 2)
- SETD3 (SET domain containing 3, actin N3(tau)-histidine methyltransferase)
- SETD5 (SET domain containing 5)
- CARM1 (coactivator associated arginine methyltransferase 1)
- LOC100686099 (zinc finger protein 84)
- SETD1A (SET domain containing 1A, histone lysine methyltransferase)
- METTL23 (methyltransferase like 23)
- EZH1 (enhancer of zeste 1 polycomb repressive complex 2 subunit)
- SETBP1 (SET binding protein 1)
- EZH2 (enhancer of zeste 2 polycomb repressive complex 2 subunit)
- A0A8I3NED1
- SMYD2 (SET and MYND domain containing 2)
- SETD1B (SET domain containing 1B, histone lysine methyltransferase)
- SETDB1 (SET domain bifurcated histone lysine methyltransferase 1)
- NSD2 (nuclear receptor binding SET domain protein 2)
- ZNF467 (zinc finger protein 467)
- NSD3 (nuclear receptor binding SET domain protein 3)
- PRDM8 (PR/SET domain 8)
- SETD4 (SET domain containing 4)
- NSD1 (nuclear receptor binding SET domain protein 1)
- PRDM16 (PR/SET domain 16)
- SMYD5 (SMYD family member 5)
- SETD2 (SET domain containing 2, histone lysine methyltransferase)
- PRDM2 (PR/SET domain 2)
- KMT2B (lysine methyltransferase 2B)
- SMYD1 (SET and MYND domain containing 1)
- KMT2D (lysine methyltransferase 2D)
- LOC609469 (histone-arginine methyltransferase CARM1-like)
- SUV39H1 (SUV39H1 histone lysine methyltransferase)
- KMT2A (lysine methyltransferase 2A)
- SMYD3 (SET and MYND domain containing 3)
- PRMT6 (protein arginine methyltransferase 6)
